16355723-table2a
Homo sapiens, Harmonizome dataset GeneSigDB Published Gene Signatures

Study: PMID:16355723
Link: http://genesigdb.org/genesigdb/signaturedetail.jsp?signatureId=16355723-table2a
Set type: PubMedID
Association: gene-PubMedID associations by PubMedID of publication reporting gene signature
Measurement: association by data aggregation

Genes (21):
ADAM12, ADGRL4, CDH2, CDH6, COL4A2, DLX5, ECM2, ELN, EYA2, ID3, IGF2, IGFBP5, IRX3, NTN4, PBXIP1, PDLIM5, PLOD2, SCRG1, SFRP4, SIRPA, SMAD7
